Organism: Mus musculus
Source: Gene Ontology annotations
Aspect: biological process
Evidence codes: ISO sequence orthology

Genes annotated directly (1):
- Dld (dihydrolipoamide dehydrogenase): involved in, ISO

Further genes annotated to more specific terms (2):
- Lipt2 (lipoyl(octanoyl) transferase 2 (putative))
- Lias (lipoic acid synthetase)

GO term: lipoate metabolic process
The chemical reactions and pathways involving lipoate, 1,2-dithiolane-3-pentanoate, the anion derived from lipoic acid.
Identifier: GO:0009106
Synonyms: lipoate metabolism; lipoic acid metabolic process; lipoic acid metabolism
Parent terms: is a fatty acid metabolic process; is a sulfur compound metabolic process
Child terms with annotated genes: lipoate biosynthetic process (2)
